Disease: Partial androgen insensitivity syndrome
Species: Homo sapiens
Database: Orphanet rare diseases and associated genes
Description: A difference of sex development (DSD) distinct from complete AIS (CAIS) characterized by the presence of abnormal genital development in a 46,XY individual with normal testis development and partial responsiveness to age-appropriate levels of androgens.
Identifier: ORPHA:90797
Parent terms: is a Androgen insensitivity syndrome

Associated genes (1):
- AR (androgen receptor): disease-causing germline mutation(s), PMID:20301602
